microRNA set: immunological synapse formation
Species: Homo sapiens
Database: miEAA, miRPathDB GO Biological process mature

microRNAs (1):
hsa-miR-128-3p
